microRNA: mmu-miR-7035-5p
Species: Mus musculus
Database: DIANA-TarBase v9

Targets supported by HITS-CLIP (2):
- Tgoln1 (trans-golgi network protein)
- Plagl2 (pleiomorphic adenoma gene-like 2)
